GO term: S-nitrosoglutathione reductase (NADH) activity
Species: Escherichia coli K-12
Database: Gene Ontology annotations
Description: Catalysis of the reaction: S-nitrosoglutathione + NADH + H+ = S-(hydroxysulfenamide)glutathione + NAD+.
Identifier: GO:0080007
Parent terms: is a oxidoreductase activity, acting on the CH-OH group of donors, NAD or NADP as acceptor
Aspect: molecular function
Evidence codes: EXP inferred from experiment; IEA electronic annotation

Genes annotated directly (1):
- frmA (S-(hydroxymethyl)glutathione dehydrogenase): enables, EXP PMID:11260719; IEA
